Organism: Rattus norvegicus
Source: Gene Ontology annotations
Aspect: biological process
Evidence codes: IBA biological aspect of ancestor; IEA electronic annotation; ISO sequence orthology

Genes annotated directly (4):
- Mcat (malonyl-CoA-acyl carrier protein transacylase): involved in, IEA; ISO
- Noa1 (nitric oxide associated 1): involved in, IBA; IEA; ISO
- Rbfa (ribosome binding factor A): involved in, IEA; ISO
- Mettl15 (methyltransferase 15, mitochondrial 12S rRNA N4-cytidine): involved in, IEA; ISO

Genes annotated directly: involved in, ISO (5):
Eral1, Mettl17, Nsun4, Rcc1l, Tfb1m

GO term: mitochondrial small ribosomal subunit assembly
The aggregation, arrangement and bonding together of a set of components to form a mitochondrial small ribosomal subunit.
Identifier: GO:0180026
Parent terms: is a ribosomal small subunit assembly; part of mitochondrial ribosome assembly
